Impaired Autophagy MP:0030940
Mus musculus, Enrichr library MGI Mammalian Phenotype Level 4 2024

Set type: genes associated with a phenotype
Resource: http://www.informatics.jax.org/

Genes (26):
- Ambra1 (autophagy/beclin 1 regulator 1)
- Armc3 (armadillo repeat containing 3)
- Atg16l1 (autophagy related 16 like 1)
- Atg4b (autophagy related 4B, cysteine peptidase)
- Atg4c (autophagy related 4C, cysteine peptidase)
- Atg9a (autophagy related 9A)
- Atp13a2 (ATPase type 13A2)
- Atp6v0a1 (ATPase, H+ transporting, lysosomal V0 subunit A1)
- Becn1 (beclin 1, autophagy related)
- Becn2 (beclin 2)
- Chchd2 (coiled-coil-helix-coiled-coil-helix domain containing 2)
- Fndc5 (fibronectin type III domain containing 5)
- Fyco1 (FYVE and coiled-coil domain containing 1)
- Hprt1 (hypoxanthine phosphoribosyltransferase 1)
- Hspb8 (heat shock protein family B (small) member 8)
- Impg2 (interphotoreceptor matrix proteoglycan 2)
- Lamp2 (lysosomal-associated membrane protein 2)
- Laptm4b (lysosomal-associated protein transmembrane 4B)
- Mtm1 (X-linked myotubular myopathy gene 1)
- Optn (optineurin)
- Pfn4 (profilin family, member 4)
- Ppargc1a (peroxisome proliferative activated receptor, gamma, coactivator 1 alpha)
- Sh3glb2 (SH3-domain GRB2-like endophilin B2)
- Tecpr2 (tectonin beta-propeller repeat containing 2)
- Tmem106b (transmembrane protein 106B)
- Tmem41b (transmembrane protein 41B)
